Organism: Homo sapiens
Source: TFLink, small-scale evidence

Targets (9):
- VEGFA (vascular endothelial growth factor A): inferred by curator [TRRUST]; PMID 18644116, 29087512, 19046997
- VIM (vimentin): inferred by curator [TRRUST]; PMID 29087512, 22236966
- MEF2C (myocyte enhancer factor 2C): inferred by curator [TRRUST]; PMID 29087512, 23620283
- ABCB1 (ATP binding cassette subfamily B member 1): inferred by curator [TRRUST]; PMID 20646448, 29087512
- NOX1 (NADPH oxidase 1): inferred by curator [TRRUST]; PMID 29087512, 20171273
- CTBP2 (C-terminal binding protein 2): inferred by curator [TRRUST]; PMID 23393140, 29087512
- TP53 (tumor protein p53): inferred by curator [TRRUST]; PMID 12851404, 29087512
- CDKN1A (cyclin dependent kinase inhibitor 1A): inferred by curator [TRRUST]; PMID 15897882, 29087512
- HIF1A (hypoxia inducible factor 1 subunit alpha): inferred by curator [TRRUST]; PMID 29087512, 19046997

Transcription factor: HIPK2 (homeodomain interacting protein kinase 2)
